GAB1 signalosome
Homo sapiens, Harmonizome dataset Reactome Pathways 2014

Link: http://www.reactome.org/PathwayBrowser/#/R-HSA-180292
Set type: pathway

Genes (104):
- EREG (epiregulin)
- GSK3B (glycogen synthase kinase 3 beta)
- MLST8 (MTOR associated protein MLST8)
- MTOR (mechanistic target of rapamycin kinase)
- TRIB3 (tribbles pseudokinase 3)
- FOXO1 (forkhead box O1)
- CD80 (CD80 molecule)
- FGF6 (fibroblast growth factor 6)
- FGF5 (fibroblast growth factor 5)
- CASP9 (caspase 9)
- FGF7 (fibroblast growth factor 7)
- CD86 (CD86 molecule)
- FGFR3 (fibroblast growth factor receptor 3)
- KIT (KIT proto-oncogene, receptor tyrosine kinase)
- FGF16 (fibroblast growth factor 16)
- TNRC6B (trinucleotide repeat containing adaptor 6B)
- PIK3CB (phosphatidylinositol-4,5-bisphosphate 3-kinase catalytic subunit beta)
- IRS2 (insulin receptor substrate 2)
- FGF19 (fibroblast growth factor 19)
- FRS2 (fibroblast growth factor receptor substrate 2)
- HBEGF (heparin binding EGF like growth factor)
- MIR26A1 (microRNA 26a-1)
- ERBB3 (erb-b2 receptor tyrosine kinase 3)
- PAG1 (phosphoprotein membrane anchor with glycosphingolipid microdomains 1)
- PTPN11 (protein tyrosine phosphatase non-receptor type 11)
- NR4A1 (nuclear receptor subfamily 4 group A member 1)
- KITLG (KIT ligand)
- FGF22 (fibroblast growth factor 22)
- FGF10 (fibroblast growth factor 10)
- PIK3R2 (phosphoinositide-3-kinase regulatory subunit 2)
- MAPKAP1 (MAPK associated protein 1)
- LCK (LCK proto-oncogene, Src family tyrosine kinase)
- TRAT1 (T cell receptor associated transmembrane adaptor 1)
- PTEN (phosphatase and tensin homolog)
- GRB2 (growth factor receptor bound protein 2)
- PDGFB (platelet derived growth factor subunit B)
- CDKN1A (cyclin dependent kinase inhibitor 1A)
- AGO2 (argonaute RISC catalytic component 2)
- FGF8 (fibroblast growth factor 8)
- GSK3A (glycogen synthase kinase 3 alpha)
- CD19 (CD19 molecule)
- PDGFRA (platelet derived growth factor receptor alpha)
- FGFR2 (fibroblast growth factor receptor 2)
- NRG1 (neuregulin 1)
- AKT1S1 (AKT1 substrate 1)
- CREB1 (cAMP responsive element binding protein 1)
- AGO3 (argonaute RISC catalytic component 3)
- AGO4 (argonaute RISC component 4)
- PDPK1 (3-phosphoinositide dependent protein kinase 1)
- SRC (SRC proto-oncogene, non-receptor tyrosine kinase)
- FGFR4 (fibroblast growth factor receptor 4)
- FOXO3 (forkhead box O3)
- FGF9 (fibroblast growth factor 9)
- RPS6KB2 (ribosomal protein S6 kinase B2)
- AKT3 (AKT serine/threonine kinase 3)
- AGO1 (argonaute RISC component 1)
- THEM4 (thioesterase superfamily member 4)
- BTC (betacellulin)
- PIK3CA (phosphatidylinositol-4,5-bisphosphate 3-kinase catalytic subunit alpha)
- BAD (BCL2 associated agonist of cell death)
- VAV1 (vav guanine nucleotide exchange factor 1)
- FGF18 (fibroblast growth factor 18)
- AKT2 (AKT serine/threonine kinase 2)
- FGF3 (fibroblast growth factor 3)
- NRG2 (neuregulin 2)
- GAB1 (GRB2 associated binding protein 1)
- ERBB4 (erb-b2 receptor tyrosine kinase 4)
- NRG3 (neuregulin 3)
- MIR26A2 (microRNA 26a-2)
- FOXO4 (forkhead box O4)
- FGF20 (fibroblast growth factor 20)
- PXN (paxillin)
- CSK (C-terminal Src kinase)
- MDM2 (MDM2 proto-oncogene)
- RICTOR (RPTOR independent companion of MTOR complex 2)
- PIK3R3 (phosphoinositide-3-kinase regulatory subunit 3)
- CD28 (CD28 molecule)
- PDGFRB (platelet derived growth factor receptor beta)
- MOV10 (Mov10 RNA helicase)
- FGFR1 (fibroblast growth factor receptor 1)
- NRG4 (neuregulin 4)
- TNRC6C (trinucleotide repeat containing adaptor 6C)
- EGFR (epidermal growth factor receptor)
- IRS1 (insulin receptor substrate 1)
- FGF4 (fibroblast growth factor 4)
- FGF1 (fibroblast growth factor 1)
- FGF17 (fibroblast growth factor 17)
- KL (klotho)
- FGF23 (fibroblast growth factor 23)
- TNRC6A (trinucleotide repeat containing adaptor 6A)
- PDGFA (platelet derived growth factor subunit A)
- ERBB2 (erb-b2 receptor tyrosine kinase 2)
- PHLPP2 (PH domain and leucine rich repeat protein phosphatase 2)
- PIK3CD (phosphatidylinositol-4,5-bisphosphate 3-kinase catalytic subunit delta)
- FGF2 (fibroblast growth factor 2)
- PHLPP1 (PH domain and leucine rich repeat protein phosphatase 1)
- TSC2 (TSC complex subunit 2)
- CHUK (component of inhibitor of nuclear factor kappa B kinase complex)
- EGF (epidermal growth factor)
- KLB (klotho beta)
- PIK3R1 (phosphoinositide-3-kinase regulatory subunit 1)
- FYN (FYN proto-oncogene, Src family tyrosine kinase)
- AKT1 (AKT serine/threonine kinase 1)
- CDKN1B (cyclin dependent kinase inhibitor 1B)
